Olfr1033
Mus musculus, miEAA, miRTarBase mature

microRNAs (2):
- mmu-miR-1199-5p
- mmu-miR-3082-5p
